# mitochondrial glycyl-tRNA aminoacylation

Organism: Schizosaccharomyces pombe
Source: Gene Ontology annotations
Aspect: biological process
Evidence codes: IBA biological aspect of ancestor; IEA electronic annotation; IGI genetic interaction

The process of coupling glycine to glycyl-tRNA in a mitochondrion, catalyzed by glycyl-tRNA synthetase. In tRNA aminoacylation, the amino acid is first activated by linkage to AMP and then transferred to either the 2'- or the 3'-hydroxyl group of the 3'-adenosine residue of the tRNA.

Genes annotated directly (1):
- grs1 (glycine--tRNA (Gly) ligase Grs1): involved in, IGI with SGD:S000000325 PMID:10874035; IBA; IEA

Identifier: GO:0070150
Parent terms: is a glycyl-tRNA aminoacylation; is a tRNA aminoacylation for mitochondrial protein translation
